Walker-Warburg syndrome
Drosophila melanogaster, Alliance of Genome Resources disease annotations

A congenital muscular dystrophy that is characterized by hypotonia, seizures, severe intellectual and developmental disability, eye abnormalities and early death and has material basis in mutations in multiple genes including POMT1, POMT2, ISPD, FKTN, FKRP, and LARGE1.

Identifier: DOID:0050560
Synonyms: alpha dystroglycanopathies; Chemke syndrome; MEB (Muscle-Eye-Brain) Syndrome; Muscle Eye Brain Disease; Muscle-Eye-Brain Diseases; Muscular Dystrophy, Limb-Girdle, Autosomal Recessive, With Mental Retardation
Parent terms: is a congenital muscular dystrophy; is a autosomal recessive disease; is a syndrome; is a Hereditary Eye Diseases; is a Cobblestone Lissencephaly
Child terms with annotated genes: congenital muscular dystrophy-dystroglycanopathy type A (7)
Evidence codes: IEA electronic annotation

Associated genes (5):
- CG3253 (uncharacterized protein): implicated via orthology, IEA based on b4gat1 (Dre)
- rt (rotated abdomen): implicated, CEC (P{hsneo}rt<P>|Df(3L)ED4470) PMID:18385336; CEA (P{UAS-rt.RNAi}unspecified) PMID:20644630; CEA (P{hsneo}rt<P>|Df(3L)ED4470) PMID:18385336; 2 more | implicated via orthology, IEA based on PMT4 (Sce), POMT1 (Hsa)
- CG15483 (uncharacterized protein): implicated via orthology, IEA based on b4gat1 (Dre)
- CG15651 (uncharacterized protein): implicated via orthology, IEA based on FKRP (Hsa)
- tw (twisted): implicated, CEA (tw<unspecified>) PMID:20644630; CEA (Df(1)Exel6223|tw<unspecified>) PMID:20644630; CEA (P{UAS-tw.RNAi.I}unspecified) PMID:20644630 | implicated via orthology, IEA based on POMT2 (Hsa)

Further genes annotated to more specific terms (2):
- Dg (Dystroglycan)
- Gmppb (GDP-mannose pyrophosphorylase B)
